microRNA set: cortical microtubule cytoskeleton (GO:0030981)
Species: Mus musculus
Database: miEAA, GO Annotations indirect mature

microRNAs (21):
mmu-miR-101a-3p, mmu-miR-101b-3p, mmu-miR-129-1-3p, mmu-miR-129-2-3p, mmu-miR-144-3p, mmu-miR-1946a, mmu-miR-1946b, mmu-miR-205-5p, mmu-miR-298-5p, mmu-miR-34a-5p, mmu-miR-34b-5p, mmu-miR-34c-5p, mmu-miR-363-5p, mmu-miR-377-3p, mmu-miR-449a-5p, mmu-miR-449b, mmu-miR-449c-5p, mmu-miR-546, mmu-miR-677-5p, mmu-miR-709, mmu-miR-9-5p
